regulation of interleukin-1 beta production
Homo sapiens, Gene Ontology annotations

Any process that modulates the frequency, rate, or extent of interleukin-1 beta production.

Identifier: GO:0032651
Synonyms: regulation of IL-1 beta production
Parent terms: is a regulation of interleukin-1 production
Regulates: regulates interleukin-1 beta production
Child terms with annotated genes: negative regulation of interleukin-1 beta production (47); positive regulation of interleukin-1 beta production (63)
Aspect: biological process
Evidence codes: IDA direct assay; IEA electronic annotation; IMP mutant phenotype; ISS sequence or structural similarity

Genes annotated directly (6):
- CCR7 (C-C motif chemokine receptor 7): involved in, ISS; IEA
- F2R (coagulation factor II thrombin receptor): involved in, ISS
- FOXP1 (forkhead box P1): involved in, IDA PMID:18799727
- MEFV (MEFV innate immunity regulator, pyrin): involved in, IMP PMID:27030597
- MIR361 (microRNA 361): involved in, IDA (occurs in macrophage derived foam cell) PMID:28444107
- SIRPA (signal regulatory protein alpha): involved in, ISS (occurs in macrophage; part of cellular response to lipopolysaccharide)

Genes annotated directly: involved in, IEA (6):
- ARG2 (arginase 2)
- CARD16 (caspase recruitment domain family member 16)
- CARD17P (caspase recruitment domain family member 17, pseudogene)
- CARD18 (caspase recruitment domain family member 18)
- NLRP2 (NLR family pyrin domain containing 2)
- PYDC2 (pyrin domain containing 2)

Further genes annotated to more specific terms (101):
AGER, AIM2, APOA1, APP, ARRB2, AZU1, CAMP, CARD8, CASP1, CASP8, CCL19, CCL3, CD33, CD36, CLEC7A, CPTP, CX3CL1, CX3CR1, EGR1, ELF4, ERRFI1, F2RL1, FFAR1, FFAR4, FZD5,
GBP5, GHRL, GHSR, GIT1, GLTPD2, GSDMD, GSTP1, HK1, HMGB1, HSPB1, IFI16, IFNG, IGF1, IL17A, IL1B, IL1R2, IL1RAP, IL6, INAVA, ISL1, JAK2, LGALS9, LILRA2, LILRA5, LILRB4,
LPL, MALT1, MIR101-1, MIR132, MIR144, MIR181A2, MIR181D, MIR195, MIR204, MIR206, MIR27B, MIR488, MIR708, MIR766, MIR877, MIR920, MIR98, MYD88, NAIP, NLRC4, NLRP1, NLRP12, NLRP3, NLRP7, NOD1,
NOD2, ORM1, ORM2, P2RX7, PANX1, PML, PYCARD, PYDC1, RAD21, RELA, RIPK2, SERPINB1, SMAD3, STAT3, STMP1, TLR4, TLR6, TLR8, TNF, TNFAIP3, TREM2, TRIM16, TYROBP, USP50, WNT5A,
ZC3H12A
